Transcription factor: WT1 (WT1 transcription factor)
Organism: Homo sapiens
Source: TFLink, small- and large-scale evidence (part 3 of 3)

Targets, continued:
RAB27A, RAB27B, RAB2A, RAB30, RAB31, RAB34, RAB37, RAB39B, RAB3C, RAB3D, RAB3GAP1, RAB3GAP2, RAB3IL1, RAB40AL, RAB40B, RAB40C, RAB41, RAB44, RAB5B, RAB5IF, RAB6A, RAB6B, RAB6D, RAB7A, RAB7B,
RABEP2, RABGAP1, RABGAP1L, RABGEF1, RABGGTB, RABL3, RAC1, RAC2, RACGAP1, RAD1, RAD17, RAD18, RAD21, RAD23B, RAD50, RAD51, RAD51AP1, RAD51AP2, RAD51B, RAD51D, RAD52, RAD54B, RAD54L, RAD54L2, RAD9A,
RAD9B, RADX, RAE1, RAET1G, RAG1, RAG2, RAI14, RALA, RALB, RALBP1, RALGAPA1, RALGPS1, RALY, RALYL, RAMAC, RAMP2, RAN, RANBP1, RANBP17, RANBP2, RANBP3L, RANBP6, RANGAP1, RANGRF, RAP1A,
RAP1B, RAP1GAP2, RAP1GDS1, RAPGEF1, RAPGEF3, RAPGEF4, RAPGEF5, RAPGEF6, RAPGEFL1, RAPH1, RAPSN, RARA, RARB, RARG, RARRES1, RARS1, RARS2, RASA1, RASAL1, RASAL2, RASAL3, RASD1, RASGEF1B, RASGEF1C, RASGRF2,
RASGRP1, RASGRP2, RASGRP3, RASGRP4, RASL10B, RASSF2, RASSF3, RASSF4, RASSF5, RASSF6, RASSF8, RAVER2, RAX2, RB1, RBAK, RBAK-RBAKDN, RBBP5, RBBP8, RBBP9, RBCK1, RBFA, RBFOX1, RBFOX2, RBIS, RBKS,
RBL2, RBM12, RBM15, RBM17, RBM19, RBM20, RBM23, RBM24, RBM26, RBM28, RBM3, RBM33, RBM39, RBM4, RBM43, RBM45, RBM47, RBM48, RBM4B, RBM5, RBM6, RBM7, RBM8A, RBMS1, RBMS2,
RBMS3, RBP1, RBP2, RBPJ, RBPMS, RBSN, RC3H2, RCAN1, RCAN2, RCAN3, RCBTB1, RCBTB2, RCC1, RCC1L, RCCD1, RCE1, RCHY1, RCN1, RCN2, RCOR1, RCOR3, RCSD1, RDH11, RDH12, RDH16,
RDH5, RDH8, RDM1, RDX, REC114, REC8, RECK, RECQL, RECQL4, RECQL5, REDIC1, REELD1, REEP1, REEP2, REEP3, REEP6, REL, RELB, RELN, REM1, REPIN1, REPS1, REPS2, RERE, RESP18,
REST, RETREG1, RETREG2, RETREG3, RETSAT, REV1, REV3L, REX1BD, REXO4, REXO5, RFC1, RFC2, RFC4, RFC5, RFFL, RFT1, RFTN1, RFWD3, RFX1, RFX2, RFX4, RFX5, RFX7, RFX8, RFXANK,
RGL1, RGL2, RGMA, RGMB, RGP1, RGR, RGS10, RGS12, RGS20, RGS3, RGS5, RGS6, RGS8, RGS9, RHBDD1, RHBDD2, RHBDF1, RHBDL2, RHBDL3, RHCE, RHCG, RHEB, RHEBL1, RHEX, RHNO1,
RHOBTB2, RHOBTB3, RHOC, RHOG, RHOH, RHOT2, RHOU, RIBC1, RIBC2, RIC8A, RIC8B, RIF1, RIGI, RIIAD1, RILPL1, RIMBP2, RIMKLB, RIMOC1, RIMS1, RIMS3, RIN1, RIN3, RING1, RINT1, RIOK1,
RIOK2, RIOK3, RIOX2, RIPOR1, RIPOR2, RIPOR3, RIPPLY2, RIT1, RITA1, RLBP1, RLIM, RMC1, RMDN1, RMDN3, RMND1, RMND5B, RNASE1, RNASE11, RNASE4, RNASE8, RNASEH2C, RNASEL, RNASET2, RND1, RND2,
RND3, RNF10, RNF111, RNF121, RNF123, RNF125, RNF130, RNF138, RNF139, RNF14, RNF144A, RNF144B, RNF145, RNF149, RNF150, RNF157, RNF166, RNF167, RNF168, RNF169, RNF17, RNF170, RNF175, RNF181, RNF182,
RNF183, RNF185, RNF19A, RNF2, RNF207, RNF212, RNF212B, RNF213, RNF216, RNF217, RNF220, RNF26, RNF32, RNF34, RNF39, RNF4, RNF40, RNF41, RNF43, RNF5, RNF8, RNFT1, RNFT2, RNGTT, RNMT,
RNPEP, RO60, ROBO1, ROCK1, ROM1, ROPN1L, ROR1, ROR2, RORC, RP9, RPA1, RPA2, RPA3, RPAIN, RPAP1, RPAP3, RPGR, RPGRIP1, RPGRIP1L, RPH3A, RPH3AL, RPIA, RPL10, RPL10A, RPL10L,
RPL11, RPL12, RPL17, RPL17-C18orf32, RPL18A, RPL21, RPL22L1, RPL23, RPL23A, RPL27, RPL27A, RPL3, RPL30, RPL31, RPL32, RPL34, RPL36, RPL36A, RPL36A-HNRNPH2, RPL37, RPL37A, RPL38, RPL39, RPL4, RPL41,
RPL6, RPL7L1, RPL9, RPLP2, RPN2, RPP30, RPRD1A, RPRD1B, RPRD2, RPRML, RPS12, RPS13, RPS14, RPS15A, RPS17, RPS18, RPS19, RPS2, RPS23, RPS24, RPS25, RPS26, RPS27A, RPS27L, RPS29,
RPS3, RPS3A, RPS4X, RPS6, RPS6KA1, RPS6KA2, RPS6KB1, RPS6KB2, RPS6KC1, RPS7, RPS8, RPSA, RPTOR, RPUSD2, RPUSD4, RRAD, RRAGA, RRAGC, RRAS, RRAS2, RREB1, RRM1, RRM2, RRP12, RRP15,
RRP8, RSAD1, RSAD2, RSBN1L, RSL1D1, RSL24D1, RSPH14, RSPRY1, RSRC1, RSRC2, RSRP1, RSU1, RTBDN, RTF1, RTF2, RTKN, RTL10, RTN1, RTN2, RTN4, RTN4R, RTN4RL1, RTN4RL2, RTTN, RUBCN,
RUBCNL, RUFY1, RUFY2, RUFY3, RUFY4, RUMY1, RUNDC3B, RUNX1, RUNX1T1, RUSF1, RUVBL1, RUVBL2, RWDD1, RWDD2B, RWDD3, RWDD4, RXFP3, RXFP4, RXRB, RXRG, RYBP, RYR1, RYR2, RYR3, S100A1,
S100A11, S100A13, S100A14, S100A16, S100A2, S100A4, S100A5, S100A7, S100A7A, S100B, S100PBP, S100Z, S1PR1, SAA1, SAA2, SAA2-SAA4, SACK1B, SACM1L, SACS, SAE1, SAFB, SAG, SAGE1, SALL2, SAMD11,
SAMD13, SAMD14, SAMD15, SAMD3, SAMD4A, SAMD4B, SAMD8, SAMHD1, SAMM50, SAMTOR, SAP30, SAP30BP, SAP30L, SARAF, SARM1, SARS1, SARS2, SART3, SASH1, SASH3, SASS6, SAT1, SAT2, SATB2, SAXO4,
SAXO5, SAYSD1, SBF2, SBNO1, SCAF11, SCAI, SCAMP2, SCAMP3, SCAMP4, SCAMP5, SCAND1, SCAND3, SCAPER, SCARB2, SCFD1, SCFD2, SCG5, SCGB1D1, SCGB1D2, SCGB1D4, SCGB2A1, SCGB2A2, SCGB2B2, SCHIP1, SCIN,
SCLT1, SCLY, SCMH1, SCML4, SCN1B, SCN2B, SCN3B, SCN5A, SCN7A, SCN8A, SCN9A, SCNM1, SCNN1B, SCOC, SCP2, SCRIB, SCRN3, SCTR, SCUBE1, SCUBE2, SCYL2, SDC2, SDC3, SDCBP, SDCBP2,
SDCCAG8, SDE2, SDF2, SDHA, SDHAF1, SDHAF3, SDHD, SDK1, SDK2, SDR16C5, SDR39U1, SDR42E1, SDSL, SEC11A, SEC11C, SEC13, SEC14L1, SEC14L5, SEC16A, SEC16B, SEC22C, SEC23A, SEC23B, SEC23IP, SEC24C,
SEC24D, SEC31A, SEC31B, SEC61G, SEC62, SECISBP2, SECISBP2L, SEH1L, SEL1L3, SELE, SELENBP1, SELENOF, SELENON, SELENOP, SELENOT, SELENOW, SELPLG, SEMA3B, SEMA3C, SEMA3D, SEMA3F, SEMA4A, SEMA4B, SEMA4C, SEMA4D,
SEMA4F, SEMA4G, SEMA5A, SEMA5B, SEMA6A, SEMA6D, SEMA7A, SENP1, SENP2, SENP6, SENP7, SEPHS1, SEPSECS, SEPTIN2, SEPTIN4, SEPTIN5, SEPTIN7, SEPTIN8, SEPTIN9, SERAC1, SERGEF, SERINC1, SERINC2, SERINC4, SERINC5,
SERP1, SERPINA1, SERPINA4, SERPINA5, SERPINB1, SERPINB11, SERPINB2, SERPINB5, SERPINB9, SERPINC1, SERPIND1, SERPINE1, SERPINE3, SERPING1, SERPINI2, SERTAD1, SERTAD2, SERTAD3, SERTAD4, SESN1, SESN3, SESTD1, SET, SETBP1, SETD1A,
SETD2, SETD5, SETD9, SETDB1, SEZ6, SEZ6L2, SF1, SF3A3, SF3B2, SF3B3, SF3B4, SF3B5, SFI1, SFPQ, SFR1, SFRP1, SFSWAP, SFT2D1, SFT2D3, SFTA2, SFTPA1, SFTPA2, SFTPC, SFXN1, SFXN2,
SFXN3, SFXN4, SFXN5, SGCA, SGCB, SGCE, SGIP1, SGK1, SGK2, SGK3, SGMS1, SGMS2, SGO1, SGPL1, SH2B1, SH2B2, SH2B3, SH2D2A, SH2D3C, SH2D6, SH3BGR, SH3BGRL2, SH3BGRL3, SH3BP1, SH3BP2,
SH3BP4, SH3BP5L, SH3D19, SH3GL3, SH3GLB2, SH3KBP1, SH3PXD2B, SH3RF1, SH3RF2, SH3TC2, SHANK1, SHANK2, SHARPIN, SHBG, SHC1, SHC2, SHC4, SHE, SHF, SHISAL2B, SHKBP1, SHLD2, SHMT2, SHOX2, SHPRH,
SHROOM1, SHROOM2, SHROOM3, SIAE, SIAH1, SIAH2, SIDT1, SIDT2, SIGLEC10, SIGLEC12, SIGLEC15, SIGLEC6, SIGLEC7, SIGLEC8, SIGLEC9, SIK3, SIKE1, SIL1, SIM1, SIMC1, SIN3A, SINHCAF, SIPA1L1, SIPA1L2, SIPA1L3,
SIRAL1, SIRAL2, SIRPA, SIRT1, SIRT3, SIRT4, SIRT5, SIVA1, SIX1, SIX2, SIX5, SKA2, SKAP1, SKAP2, SKIC2, SKIC3, SKIC8, SKIDA1, SKIL, SKP2, SLA, SLA2, SLAIN2, SLAMF1, SLAMF8,
SLAMF9, SLC10A3, SLC11A1, SLC11A2, SLC12A1, SLC12A2, SLC12A3, SLC12A5, SLC12A6, SLC12A8, SLC12A9, SLC13A3, SLC13A4, SLC13A5, SLC14A1, SLC15A3, SLC15A4, SLC16A12, SLC16A14, SLC16A2, SLC16A7, SLC17A1, SLC17A3, SLC17A8, SLC18A1,
SLC1A4, SLC1A5, SLC20A1, SLC20A2, SLC22A1, SLC22A14, SLC22A15, SLC22A23, SLC22A31, SLC22A4, SLC22A5, SLC22A6, SLC22A8, SLC23A2, SLC24A1, SLC24A4, SLC24A5, SLC25A11, SLC25A12, SLC25A16, SLC25A18, SLC25A19, SLC25A21, SLC25A23, SLC25A26,
SLC25A28, SLC25A29, SLC25A3, SLC25A30, SLC25A32, SLC25A37, SLC25A44, SLC25A45, SLC25A46, SLC25A48, SLC25A5, SLC25A51, SLC25A52, SLC25A53, SLC25A6, SLC26A10P, SLC26A11, SLC26A2, SLC26A8, SLC26A9, SLC27A2, SLC27A3, SLC28A2, SLC29A1, SLC29A2,
SLC29A3, SLC29A4, SLC2A1, SLC2A11, SLC2A14, SLC2A4, SLC2A5, SLC2A8, SLC2A9, SLC30A1, SLC30A3, SLC30A5, SLC30A6, SLC30A7, SLC31A1, SLC34A1, SLC35A1, SLC35A2, SLC35A4, SLC35A5, SLC35B1, SLC35B3, SLC35C1, SLC35D2, SLC35D3,
SLC35D4, SLC35E2B, SLC35E3, SLC35F1, SLC35F2, SLC35F4, SLC35F5, SLC35G2, SLC35H1, SLC36A1, SLC36A2, SLC37A1, SLC37A2, SLC37A3, SLC38A1, SLC38A10, SLC38A12, SLC38A2, SLC38A4, SLC38A5, SLC38A7, SLC38A8, SLC38A9, SLC39A1, SLC39A10,
SLC39A11, SLC39A12, SLC39A14, SLC39A3, SLC39A4, SLC39A6, SLC39A7, SLC39A8, SLC39A9, SLC3A1, SLC3A2, SLC41A1, SLC41A2, SLC41A3, SLC43A2, SLC43A3, SLC44A2, SLC44A3, SLC44A4, SLC45A2, SLC45A3, SLC45A4, SLC46A1, SLC46A2, SLC47A2,
SLC48A1, SLC4A1, SLC4A10, SLC4A11, SLC4A1AP, SLC4A2, SLC4A4, SLC4A5, SLC4A8, SLC50A1, SLC51A, SLC51B, SLC52A1, SLC5A1, SLC5A11, SLC5A2, SLC5A6, SLC5A9, SLC60A1, SLC60A2, SLC61A1, SLC66A1, SLC66A2, SLC66A3, SLC67A1-AS,
SLC67A2, SLC68A1, SLC6A1, SLC6A13, SLC6A15, SLC6A16, SLC6A2, SLC6A20, SLC6A3, SLC6A4, SLC6A6, SLC71A3P, SLC75A1, SLC7A1, SLC7A2, SLC7A4, SLC7A6, SLC7A6OS, SLC7A7, SLC7A8, SLC7A9, SLC8A2, SLC8B1, SLC9A1, SLC9A2,
SLC9A4, SLC9A6, SLC9A8, SLC9B1, SLC9C1, SLC9D1, SLCO2A1, SLCO2B1, SLCO3A1, SLCO5A1, SLF1, SLF2, SLFN11, SLFN12, SLFN13, SLIT2, SLIT3, SLMAP, SLU7, SLX4, SLX9, SMAD1, SMAD2, SMAD3, SMAD4,
SMAD5, SMAD6, SMAD7, SMAD9, SMAP2, SMARCA2, SMARCA4, SMARCA5, SMARCAD1, SMARCC1, SMARCC2, SMARCD1, SMARCD3, SMARCE1, SMC1A, SMC1B, SMC3, SMC4, SMC6, SMCHD1, SMCO1, SMCO4, SMG5, SMG6, SMG7,
SMG9, SMIM10, SMIM10L1, SMIM12, SMIM13, SMIM14, SMIM22, SMIM23, SMIM24, SMIM26, SMIM29, SMIM30, SMIM35, SMIM36, SMIM7, SMIM8, SMIM9, SMLR1, SMO, SMOX, SMPD1, SMPD4, SMTN, SMUG1, SMURF1,
SMYD1, SMYD2, SMYD3, SMYD4, SMYD5, SNAI2, SNAP23, SNAP25, SNAP29, SNAP47, SNAP91, SNAPC2, SNAPC4, SNAPC5, SNCA, SNCG, SND1, SNIP1, SNORC, SNPH, SNRNP200, SNRNP27, SNRNP35, SNRNP40, SNRNP48,
SNRNP70, SNRPA, SNRPA1, SNRPC, SNRPD1, SNRPD2, SNRPF, SNRPN, SNTB1, SNTB2, SNTG2, SNU13, SNUPN, SNW1, SNX1, SNX10, SNX11, SNX12, SNX14, SNX18, SNX19, SNX21, SNX22, SNX25, SNX27,
SNX29, SNX30, SNX33, SNX4, SNX5, SNX6, SNX9, SOAT1, SOAT2, SOCS1, SOCS4, SOCS5, SOCS6, SOD1, SOD2, SOD3, SOFU1, SON, SORBS1, SORBS2, SORBS3, SORCS1, SORD, SORL1, SORT1,
SOS1, SOS2, SOST, SOWAHD, SOX11, SOX12, SOX13, SOX18, SOX30, SOX5, SOX6, SOX9, SP100, SP110, SP140, SP140L, SP3, SP4, SP6, SP7, SP8, SPAAR, SPACA3, SPACA5, SPACA6,
SPACA7, SPACA9, SPAG1, SPAG16, SPAG17, SPAG4, SPAG5, SPAG7, SPAG8, SPAG9, SPARC, SPATA1, SPATA13, SPATA16, SPATA17, SPATA20, SPATA21, SPATA22, SPATA24, SPATA3, SPATA31A6, SPATA31G1, SPATA4, SPATA6L, SPATS2,
SPC24, SPC25, SPDYA, SPDYE5, SPECC1, SPECC1L, SPEF1, SPEF2, SPEG, SPEM1, SPEN, SPG11, SPG21, SPG7, SPHK2, SPHKAP, SPIDR, SPIN2A, SPIN4, SPINK2, SPINK4, SPINT1, SPINT2, SPIRE1, SPIRE2,
SPMAP2, SPMAP2L, SPMIP3, SPMIP7, SPMIP9, SPNS1, SPOCD1, SPOCK1, SPOCK2, SPON2, SPOP, SPOPL, SPP1, SPPL2A, SPPL3, SPRED1, SPRED2, SPRING, SPRTN, SPRY2, SPRYD3, SPRYD4, SPSB1, SPSB2, SPSB3,
SPSB4, SPTAN1, SPTB, SPTBN1, SPTBN2, SPTBN4, SPTLC1, SPTSSB, SPTY2D1, SQLE, SQSTM1, SRA1, SRARP, SRC, SRCAP, SRCIN1, SRD5A2, SREBF2, SREK1IP1, SRFBP1, SRGAP2, SRGAP3, SRGN, SRI, SRP14,
SRP19, SRP54, SRP68, SRP72, SRP9, SRPK2, SRPRA, SRPRB, SRPX2, SRRM1, SRRM2, SRRM3, SRRM4, SRRM5, SRSF11, SRSF3, SRSF4, SRSF5, SRSF9, SRY, SS18, SSB, SSBP1, SSBP2, SSBP3,
SSBP4, SSC4D, SSH1, SSH2, SSR1, SSR2, SSR3, SSR4, SSRP1, SSTR2, SSTR5, SSU72, SSU72L6, SSUH2, SSX2IP, SSX5, SSX7, ST13, ST18, ST3GAL1, ST3GAL2, ST3GAL3, ST3GAL4, ST3GAL5, ST3GAL6,
ST6GAL1, ST6GALNAC1, ST6GALNAC2, ST7, ST7L, ST8SIA4, ST8SIA5, ST8SIA6, STAB2, STAC2, STAG2, STAG3, STAMBP, STAMBPL1, STAP2, STARD10, STARD13, STARD3, STARD5, STARD8, STARD9, STAT1, STAT2, STAT3, STAT4,
STAT5A, STAT5B, STAT6, STAU1, STAU2, STEAP1, STEAP1B, STEAP2, STEAP4, STIM1, STIM2, STIMATE, STING1, STK10, STK11IP, STK16, STK17A, STK24, STK3, STK31, STK32C, STK33, STK35, STK36, STK38L,
STK4, STK40, STMN1, STMN3, STMND1, STMP1, STOML1, STOML2, STON2, STOX2, STPG1, STPG2, STRA6, STRADA, STRADB, STRBP, STRIP1, STRN, STRN4, STT3A, STUB1, STX11, STX16, STX16-NPEPL1, STX18,
STX2, STX3, STX4, STX6, STXBP2, STXBP5, STYX, STYXL2, SUB1, SUCLA2, SUCO, SUFU, SUGP2, SUGT1, SULF1, SULT1A1, SULT1C2, SULT1C4, SULT2B1, SULT4A1, SULT6B1, SUMF1, SUMO4, SUN1, SUN2,
SUN3, SUN5, SUOX, SUPT16H, SUPT20H, SUPT3H, SUPT4H1, SUPT5H, SUPT6H, SUPT7L, SUPV3L1, SURF1, SURF2, SUSD1, SUSD4, SUSD6, SUV39H1, SUV39H2, SUZ12, SV2A, SVBP, SVIL, SVIP, SVOP, SVOPL,
SWAP70, SWT1, SYBU, SYCE1L, SYCN, SYCP1, SYCP2L, SYDE2, SYN2, SYN3, SYNC, SYNCRIP, SYNE1, SYNE2, SYNE3, SYNGAP1, SYNGR1, SYNGR3, SYNGR4, SYNJ1, SYNJ2, SYNPO, SYNPO2, SYNPO2L, SYNRG,
SYPL1, SYPL2, SYS1, SYSRN, SYT1, SYT16, SYT17, SYT2, SYT3, SYT4, SYT5, SYT7, SYTL1, SYTL2, SYVN1, SZRD1, SZT2, TAB2, TAC1, TAC3, TAC4, TACC1, TACC2, TACC3, TACR1,
TACR2, TACR3, TAF1, TAF10, TAF11, TAF12, TAF13, TAF15, TAF1A, TAF1C, TAF1D, TAF2, TAF3, TAF5L, TAF6, TAF6L, TAF7L, TAF8, TAF9, TAF9B, TAFA2, TAFA4, TAFAZZIN, TAGLN, TAGLN2,
TAGLN3, TAL1, TAL2, TALDO1, TAMALIN, TAMM41, TANC1, TANC2, TANGO6, TANK, TAOK1, TAOK2, TAOK3, TAP1, TAP2, TAPBPL, TAPT1, TARBP1, TARBP2, TARDBP, TARS1, TARS2, TARS3, TAS1R1, TAS2R41,
TAS2R5, TASL, TASOR, TASOR2, TASP1, TATDN1, TATDN3, TAX1BP1, TBC1D1, TBC1D12, TBC1D14, TBC1D15, TBC1D16, TBC1D19, TBC1D2, TBC1D20, TBC1D22A, TBC1D23, TBC1D24, TBC1D25, TBC1D2B, TBC1D30, TBC1D31, TBC1D32, TBC1D4,
TBC1D7, TBC1D8, TBC1D8B, TBC1D9, TBC1D9B, TBCA, TBCD, TBCE, TBCK, TBK1, TBKBP1, TBL1X, TBL1XR1, TBL2, TBL3, TBPL1, TBPL2, TBX1, TBX21, TBX22, TBX4, TBX5, TBXA2R, TCAF1, TCAIM,
TCEA3, TCEAL1, TCEAL4, TCEAL5, TCEANC, TCEANC2, TCERG1, TCERG1L, TCF12, TCF19, TCF23, TCF24, TCF25, TCF3, TCF4, TCF7, TCF7L1, TCF7L2, TCHP, TCL1A, TCOF1, TCP1, TCP10L, TCP11L1, TCP11L2,
TCTN1, TCTN2, TCTN3, TDP1, TDP2, TDRD1, TDRD10, TDRD12, TDRD15, TDRD3, TDRD5, TDRD7, TDRKH, TEAD1, TEAD2, TEAD3, TEC, TECPR1, TECPR2, TECR, TEF, TEFM, TEKT3, TEN1, TENM2,
TENM3, TENM4, TENT2, TENT4A, TENT4B, TENT5A, TENT5C, TENT5D, TEP1, TERB1, TERB2, TERF1, TERF2, TERT, TESK1, TESK2, TESMIN, TESPA1, TET2, TET3, TEX13B, TEX13D, TEX15, TEX19, TEX2,
TEX26, TEX264, TEX36, TEX53, TEX55, TEX56P, TEX9, TFAM, TFAP2A, TFAP2B, TFB1M, TFCP2, TFCP2L1, TFDP1, TFDP2, TFE3, TFEB, TFIP11, TFPI2, TFPT, TFRC, TGFA, TGFB1, TGFB2, TGFB3,
TGFBI, TGFBR2, TGFBR3, TGFBRAP1, TGIF1, TGM4, TGM5, TGM6, THADA, THAP12, THAP6, THAP8, THAP9, THBS1, THBS2, THBS3, THBS4, THEM5, THG1L, THNSL1, THNSL2, THOC1, THOC2, THOC3, THOC5,
THOP1, THPO, THRA, THRAP3, THSD4, THUMPD1, THUMPD2, THY1, THYN1, TIA1, TIAL1, TIAM1, TIAM2, TICAM1, TICRR, TIE1, TIGAR, TIGD1, TIGD7, TIGIT, TIMELESS, TIMM10, TIMM13, TIMM17A, TIMM17B,
TIMM21, TIMM29, TIMM50, TIMM8A, TIMM9, TIMP1, TINAGL1, TINF2, TIPARP, TIPE1, TIPE3, TIPIN, TIPRL, TJAP1, TJP1, TJP2, TJP3, TK2, TKFC, TKT, TKTL1, TLCD3A, TLCD3B, TLCD4, TLCD4-RWDD3,
TLCD5, TLDC2, TLE2, TLE3, TLE4, TLE6, TLK1, TLK2, TLL1, TLL2, TLN2, TLNRD1, TLR10, TLR5, TLX1, TM2D1, TM2D3, TM4SF1, TM6SF1, TM7SF3, TM9SF2, TM9SF4, TMA16, TMA7, TMBIM1,
TMBIM4, TMBIM6, TMC4, TMC5, TMC6, TMC7, TMC8, TMCC2, TMCC3, TMCO1, TMCO2, TMCO4, TMCO5A, TMCO6, TMED2, TMED4, TMED6, TMED9, TMEFF1, TMEFF2, TMEM101, TMEM106B, TMEM106C, TMEM109, TMEM114,
TMEM117, TMEM120B, TMEM121B, TMEM123, TMEM126A, TMEM126B, TMEM127, TMEM130, TMEM131, TMEM132A, TMEM132E, TMEM135, TMEM143, TMEM144, TMEM145, TMEM14A, TMEM14B, TMEM14C, TMEM150A, TMEM151A, TMEM154, TMEM156, TMEM158, TMEM161B, TMEM164,
TMEM165, TMEM167B, TMEM168, TMEM17, TMEM177, TMEM179B, TMEM183A, TMEM184C, TMEM185A, TMEM190, TMEM191C, TMEM198, TMEM205, TMEM208, TMEM209, TMEM213, TMEM216, TMEM217, TMEM218, TMEM220, TMEM222, TMEM225B, TMEM229B, TMEM230, TMEM231,
TMEM233, TMEM234, TMEM235, TMEM242, TMEM243, TMEM245, TMEM247, TMEM248, TMEM25, TMEM250, TMEM259, TMEM26, TMEM260, TMEM263, TMEM265, TMEM266, TMEM267, TMEM268, TMEM269, TMEM272, TMEM273, TMEM33, TMEM37, TMEM38A, TMEM39A,
TMEM40, TMEM44, TMEM45B, TMEM50A, TMEM50B, TMEM52B, TMEM59L, TMEM62, TMEM63A, TMEM63B, TMEM65, TMEM67, TMEM69, TMEM74, TMEM79, TMEM86A, TMEM87B, TMEM8B, TMEM9, TMEM91, TMEM92, TMEM94, TMEM95, TMF1, TMOD2,
TMOD3, TMOD4, TMPO, TMPRSS11A, TMPRSS13, TMPRSS2, TMPRSS3, TMPRSS4, TMPRSS9, TMSB10, TMSB15A, TMSB15B, TMTC1, TMTC2, TMTC4, TMUB2, TMX2, TNC, TNFAIP1, TNFAIP2, TNFAIP3, TNFAIP8, TNFRSF10C, TNFRSF17, TNFSF13B,
TNIP1, TNIP2, TNIP3, TNK2, TNKS, TNN, TNNI3, TNNT1, TNNT2, TNNT3, TNP1, TNPO1, TNPO3, TNR, TNRC18, TNRC6A, TNRC6B, TNRC6C, TNS1, TNS2, TNS3, TNS4, TNXB, TOB2, TOGARAM2,
TOM1L2, TOMM20, TOMM34, TOMM40L, TOMM5, TOMM7, TOP1MT, TOP3A, TOP3B, TOP6BL, TOPBP1, TOR1A, TOR1AIP1, TOR1AIP2, TOR1B, TOX2, TP53, TP53AIP1, TP53BP1, TP53BP2, TP53I11, TPBG, TPBGL, TPCN1, TPD52,
TPD52L1, TPH2, TPM1, TPM3, TPM4, TPO, TPPP, TPPP2, TPR, TPRG1, TPRKB, TPRN, TPSAB1, TPSB2, TPST2, TPT1, TRA2A, TRA2B, TRABD2A, TRAF1, TRAF2, TRAF3, TRAF3IP2, TRAF3IP3, TRAF5,
TRAFD1, TRAIP, TRAJ23, TRAJ24, TRAJ35, TRAJ42, TRAJ9, TRAK1, TRAK2, TRAM2, TRAP1, TRAPPC1, TRAPPC11, TRAPPC12, TRAPPC14, TRAPPC2, TRAPPC2B, TRAPPC3, TRAPPC4, TRAPPC8, TRAPPC9, TRAV3, TRBJ1-1, TRBJ1-2, TRBJ1-3,
TRBJ1-4, TRBV11-1, TRBV17, TRBV18, TRBV19, TRBV20OR9-2, TRBV24-1, TRBV27, TRBV3-1, TRBV4-1, TRBV4-2, TRBV5-5, TRBV5-6, TRBV6-1, TRBV6-2, TRBV6-5, TRBV6-6, TRBV6-7, TRBV6-8, TRBV7-1, TRDMT1, TREML1, TRERF1, TREX1, TRGV1,
TRGV2, TRGV3, TRGV4, TRGV8, TRIAP1, TRIB1, TRIB3, TRIM14, TRIM15, TRIM16, TRIM17, TRIM2, TRIM22, TRIM25, TRIM26, TRIM27, TRIM28, TRIM29, TRIM31, TRIM33, TRIM35, TRIM37, TRIM39, TRIM40, TRIM41,
TRIM43B, TRIM44, TRIM45, TRIM5, TRIM56, TRIM58, TRIM59, TRIM6, TRIM6-TRIM34, TRIM60, TRIM62, TRIM68, TRIM69, TRIM7, TRIM9, TRIO, TRIOBP, TRIP10, TRIP12, TRIP4, TRIT1, TRMO, TRMT1, TRMT10B, TRMT11,
TRMT13, TRMT2A, TRMT44, TRMT6, TRMT61B, TRMT9B, TRMU, TRNT1, TRPC3, TRPC4, TRPM1, TRPM4, TRPM7, TRPS1, TRPV2, TRPV3, TRPV4, TRPV5, TRPV6, TRRAP, TRUB1, TRUB2, TSACC, TSC1, TSC22D1,
TSC22D3, TSC22D4, TSEN15, TSEN2, TSEN34, TSFM, TSG101, TSHR, TSHZ1, TSHZ2, TSHZ3, TSKS, TSLIG1, TSLIG3C, TSLP, TSN, TSNAX, TSNAX-DISC1, TSNAXIP1, TSPAN10, TSPAN13, TSPAN18, TSPAN19, TSPAN2, TSPAN3,
TSPAN31, TSPAN5, TSR2, TSSK1B, TSSK2, TSSK4, TSTD1, TSTD3P, TTBK1, TTC1, TTC12, TTC17, TTC21A, TTC22, TTC23, TTC23L, TTC24, TTC27, TTC3, TTC33, TTC38, TTC39A, TTC39B, TTC39C, TTC4,
TTC7A, TTC7B, TTF2, TTI1, TTI2, TTK, TTL, TTLL13, TTLL3, TTLL6, TTLL8, TTLL9, TTN, TTPA, TTPAL, TTR, TTYH1, TTYH3, TUB, TUBA1A, TUBA1B, TUBA1C, TUBA8, TUBB, TUBB1,
TUBB2A, TUBB2B, TUBB3, TUBB4B, TUBG2, TUBGCP2, TUBGCP4, TUBGCP5, TUFM, TUFT1, TULP1, TULP2, TULP3, TULP4, TUT1, TUT4, TVP23A, TWSG1, TXLNA, TXN, TXNDC11, TXNDC12, TXNDC15, TXNDC16, TXNDC2,
TXNDC5, TXNDC9, TXNIP, TXNL1, TXNL4A, TXNL4B, TXNRD1, TXNRD2, TYK2, TYRO3, TYW1, TYW1B, TYW2, TZMP1, U2AF1L4, U2AF2, UACA, UAP1, UBA5, UBA6, UBAC1, UBAC2, UBAP1, UBAP1L, UBAP2,
UBAP2L, UBASH3A, UBASH3B, UBC, UBE2B, UBE2D2, UBE2D3, UBE2E1, UBE2E3, UBE2F, UBE2F-SCLY, UBE2G1, UBE2H, UBE2I, UBE2J1, UBE2J2, UBE2L3, UBE2L5, UBE2M, UBE2O, UBE2Q1, UBE2Q2, UBE2S, UBE2T, UBE2U,
UBE2V1, UBE2V2, UBE2W, UBE2Z, UBE3A, UBE3B, UBE3C, UBE3D, UBE4A, UBE4B, UBL4A, UBL5, UBL7, UBN1, UBN2, UBOX5, UBP1, UBQLN1, UBR1, UBR2, UBR4, UBR5, UBR7, UBTD1, UBTD2,
UBTF, UBXN1, UBXN10, UBXN11, UBXN4, UBXN6, UBXN7, UBXN8, UCHL3, UCHL5, UCK2, UCP2, UCP3, UEVLD, UFD1, UFL1, UFSP1, UFSP2, UGCG, UGDH, UGP2, UGT1A1, UGT1A3, UGT1A4, UGT1A5,
UGT1A7, UGT2B7, UGT3A2, UHRF1, UIMC1, ULBP1, ULK3, ULK4, UMAD1, UMOD, UMODL1, UNC119B, UNC13B, UNC13D, UNC5CL, UNC79, UNC80, UNC93A, UNC93B1, UPF3A, UPF3B, UPK1A, UPK1B, UPK3BL1, UPP1,
UPP2, UPRT, UQCC1, UQCC2, UQCC6, UQCR10, UQCRB, UQCRC2, UQCRQ, URB1, URB2, URGCP, URGCP-MRPS24, URI1, UROC1, UROD, UROS, USB1, USE1, USF1, USF2, USF3, USH1C, USHBP1, USP10,
USP11, USP12, USP14, USP16, USP2, USP21, USP22, USP28, USP29, USP3, USP30, USP32, USP33, USP34, USP35, USP36, USP37, USP38, USP39, USP4, USP40, USP41P, USP44, USP45, USP46,
USP48, USP50, USP53, USP54, USP7, USP8, USP9X, USPL1, UST, UTP14A, UTP15, UTP18, UTP20, UTP25, UTP4, UTP6, UTRN, UTS2, UTS2B, UVRAG, UXS1, VAC14, VAMP2, VAMP3, VAMP4,
VAMP5, VAMP7, VAMP8, VANGL1, VANGL2, VARS1, VARS2, VASH1, VASH2, VASP, VAT1, VAV1, VAV3, VAX2, VBP1, VCAN, VCF1, VCL, VDAC1, VDAC3, VDR, VEGFA, VEGFB, VEPH1, VEZF1,
VEZT, VGLL2, VGLL4, VHL, VIL1, VILL, VIPR1, VIPR2, VIRMA, VLDLR, VMA21, VMP1, VOPP1, VPS11, VPS13B, VPS13C, VPS13D, VPS25, VPS26A, VPS26C, VPS29, VPS33A, VPS33B, VPS35, VPS35L,
VPS39, VPS41, VPS45, VPS50, VPS51, VPS52, VPS53, VPS54, VPS8, VPS9D1, VRK2, VRK3, VRTN, VSIG10, VSIR, VSNL1, VSTM2A, VSTM5, VTA1, VTCN1, VTI1A, VTN, VWA1, VWA2, VWA3A,
VWA3B, VWA5B1, VWA7, VWA8, VWDE, VWF, VXN, WAC, WAPL, WARS1, WARS2, WASHC2A, WASHC3, WASHC4, WASHC5, WASL, WBP1L, WBP2, WBP4, WDCP, WDFY1, WDFY3, WDFY4, WDHD1, WDPCP,
WDR11, WDR12, WDR17, WDR18, WDR19, WDR20, WDR25, WDR26, WDR27, WDR33, WDR37, WDR4, WDR43, WDR44, WDR46, WDR49, WDR53, WDR54, WDR55, WDR59, WDR5B, WDR62, WDR64, WDR7, WDR72,
WDR73, WDR76, WDR81, WDR82, WDR83, WDR83OS, WDR89, WDR91, WDR93, WDR97, WDTC1, WEE1, WFDC12, WFDC3, WHR1, WIPF1, WIPF2, WIPF3, WIPI2, WLS, WNK1, WNK4, WNT1, WNT10B, WNT11,
WNT16, WNT2, WNT2B, WNT4, WNT5B, WNT7A, WNT8B, WNT9B, WRN, WSB1, WSB2, WSCD1, WSCD2, WT1, WTAP, WTIP, WWC1, WWP1, WWP2, WWTR1, XAGE5, XBP1, XIAP, XKR4, XKR6,
XKR8, XKR9, XKRX, XPNPEP1, XPNPEP2, XPO1, XPO5, XPO6, XPO7, XPOT, XPR1, XRCC1, XRCC2, XRCC5, XRCC6, XRN1, XXYLT1, XYLT1, YAE1, YAP1, YARS1, YARS2, YBEY, YBX1, YBX3,
YEATS2, YES1, YIPF1, YIPF3, YIPF4, YIPF6, YJU2B, YKT6, YME1L1, YPEL1, YPEL2, YPEL4, YTHDC1, YTHDC2, YTHDF1, YTHDF2, YTHDF3, YWHAB, YWHAQ, YWHAZ, YY1AP1, ZACN, ZAR1L, ZBBX, ZBED10P,
ZBED11, ZBED3, ZBED5, ZBED6, ZBED8, ZBED8L, ZBTB1, ZBTB12, ZBTB14, ZBTB17, ZBTB18, ZBTB2, ZBTB21, ZBTB25, ZBTB26, ZBTB35, ZBTB37, ZBTB38, ZBTB4, ZBTB40, ZBTB41, ZBTB43, ZBTB44, ZBTB49, ZBTB6,
ZBTB7C, ZBTB8A, ZBTB9, ZC2HC1A, ZC3H10, ZC3H11A, ZC3H12A, ZC3H12D, ZC3H14, ZC3H4, ZC3H6, ZC3H7A, ZC3H8, ZC3HAV1, ZC3HC1, ZCCHC10, ZCCHC12, ZCCHC14, ZCCHC17, ZCCHC2, ZCCHC24, ZCCHC3, ZCCHC7, ZCCHC8, ZCWPW1,
ZDHHC11, ZDHHC11B, ZDHHC12, ZDHHC13, ZDHHC14, ZDHHC16, ZDHHC17, ZDHHC18, ZDHHC2, ZDHHC23, ZDHHC24, ZDHHC3, ZDHHC4, ZDHHC5, ZDHHC6, ZDHHC9, ZEB1, ZEB2, ZFAND1, ZFAND2B, ZFAND4, ZFAND5, ZFAT, ZFHX2, ZFHX3,
ZFHX4, ZFP14, ZFP28, ZFP30, ZFP36, ZFP42, ZFP82, ZFP90, ZFP92, ZFPM2, ZFR, ZFR2, ZFYVE1, ZFYVE16, ZFYVE19, ZFYVE26, ZGPAT, ZGRF1, ZHX1, ZHX1-C8orf76, ZIC1, ZIC2, ZIC4, ZIK1, ZKSCAN1,
ZKSCAN7, ZKSCAN8, ZMAT1, ZMAT3, ZMAT4, ZMAT5, ZMIZ2, ZMYM1, ZMYM2, ZMYM3, ZMYM4, ZMYM6, ZMYND12, ZMYND19, ZMYND8, ZNF10, ZNF106, ZNF12, ZNF133, ZNF134, ZNF136, ZNF140, ZNF143, ZNF155, ZNF16,
ZNF160, ZNF17, ZNF177, ZNF18, ZNF184, ZNF19, ZNF195, ZNF197, ZNF2, ZNF20, ZNF200, ZNF207, ZNF211, ZNF212, ZNF213, ZNF217, ZNF219, ZNF221, ZNF222, ZNF224, ZNF225, ZNF23, ZNF232, ZNF234, ZNF235,
ZNF236, ZNF239, ZNF24, ZNF248, ZNF253, ZNF256, ZNF260, ZNF263, ZNF266, ZNF268, ZNF273, ZNF275, ZNF276, ZNF277, ZNF28, ZNF280A, ZNF280C, ZNF280D, ZNF282, ZNF283, ZNF287, ZNF3, ZNF300, ZNF311, ZNF316,
ZNF317, ZNF320, ZNF321P, ZNF322, ZNF324B, ZNF331, ZNF335, ZNF33A, ZNF33B, ZNF343, ZNF345, ZNF346, ZNF350, ZNF358, ZNF362, ZNF37A, ZNF382, ZNF383, ZNF384, ZNF385A, ZNF385B, ZNF385C, ZNF394, ZNF395, ZNF396,
ZNF398, ZNF407, ZNF408, ZNF41, ZNF410, ZNF415, ZNF416, ZNF418, ZNF420, ZNF423, ZNF432, ZNF433, ZNF439, ZNF44, ZNF442, ZNF443, ZNF444, ZNF445, ZNF446, ZNF45, ZNF451, ZNF460, ZNF462, ZNF470, ZNF473,
ZNF48, ZNF480, ZNF484, ZNF491, ZNF492, ZNF496, ZNF500, ZNF501, ZNF502, ZNF506, ZNF511, ZNF511-PRAP1, ZNF512, ZNF514, ZNF516, ZNF518A, ZNF519, ZNF521, ZNF524, ZNF525, ZNF528, ZNF532, ZNF534, ZNF540, ZNF541,
ZNF546, ZNF547, ZNF550, ZNF552, ZNF554, ZNF561, ZNF562, ZNF563, ZNF565, ZNF566, ZNF567, ZNF569, ZNF570, ZNF571, ZNF572, ZNF573, ZNF574, ZNF575, ZNF576, ZNF578, ZNF581, ZNF582, ZNF585A, ZNF585B, ZNF587B,
ZNF592, ZNF595, ZNF597, ZNF599, ZNF600, ZNF605, ZNF606, ZNF607, ZNF608, ZNF610, ZNF611, ZNF614, ZNF615, ZNF616, ZNF619, ZNF626, ZNF627, ZNF628, ZNF630, ZNF638, ZNF641, ZNF644, ZNF652, ZNF653, ZNF655,
ZNF662, ZNF668, ZNF674, ZNF675, ZNF678, ZNF679, ZNF681, ZNF684, ZNF687, ZNF688, ZNF689, ZNF692, ZNF701, ZNF706, ZNF707, ZNF708, ZNF71, ZNF711, ZNF713, ZNF716, ZNF721, ZNF735, ZNF736, ZNF740, ZNF749,
ZNF75A, ZNF76, ZNF761, ZNF763, ZNF765, ZNF768, ZNF771, ZNF774, ZNF778, ZNF780A, ZNF780B, ZNF781, ZNF782, ZNF785, ZNF786, ZNF790, ZNF792, ZNF793, ZNF800, ZNF804B, ZNF805, ZNF808, ZNF81, ZNF813, ZNF814,
ZNF816, ZNF821, ZNF823, ZNF827, ZNF83, ZNF836, ZNF839, ZNF84, ZNF841, ZNF845, ZNF846, ZNF852, ZNF860, ZNF862, ZNF875, ZNF888, ZNF891, ZNF90, ZNF91, ZNF92, ZNF99, ZNG1C, ZNG1E, ZNHIT6, ZNRF2,
ZNRF3, ZP3, ZPR1, ZRANB2, ZRSR2, ZRSR2P1, ZSCAN12, ZSCAN18, ZSCAN20, ZSCAN21, ZSCAN23, ZSCAN25, ZSCAN26, ZSCAN29, ZSCAN30, ZSCAN31, ZSCAN5A, ZSCAN5B, ZSCAN9, ZSWIM2, ZSWIM4, ZSWIM5, ZSWIM6, ZSWIM8, ZUP1,
ZWILCH, ZXDC, ZYG11B, ZZEF1, ZZZ3
